# combined oxidative phosphorylation deficiency 53

Organism: Xenopus tropicalis
Source: Alliance of Genome Resources disease annotations
Evidence codes: IEA electronic annotation

A combined oxidative phosphorylation deficiency characterized by congenital-to-infantile onset, hypomyelination, microcephaly, liver dysfunction, and recurrent autoinflammation that has material basis in homozygous mutation in the C2ORF69 gene on chromosome 2q33.

Associated genes (1):
- c9h2orf69 (chromosome 9 C2orf69 homolog): implicated via orthology, IEA based on C2orf69 (Hsa)

Identifier: DOID:0070426
Synonyms: COXPD53; Elbracht-Isikay syndrome; global developmental delay, progressive microcephaly, structural brain abnormalities, and autoinflammation
Parent terms: is a autosomal recessive disease; is a combined oxidative phosphorylation deficiency
